Organism: Homo sapiens
Source: Harmonizome dataset GO Biological Process Annotations 2023
Set type: biological process
Association: gene-biological process associations from curated gene annotations
Measurement: association by literature curation

Genes (8):
ELL, ICE1, ICE2, SNAPC1, SNAPC3, SNAPC4, SNAPC5, ZC3H8

Gene set: snRNA transcription by RNA polymerase III
The synthesis of small nuclear RNA (snRNA) from a DNA template by RNA Polymerase III (Pol III), originating at a Pol III promoter. (Gene Ontology, GO_0042796)
Link: http://amigo.geneontology.org/amigo/term/GO_0042796
